reproductive system physiology variant
Caenorhabditis elegans, WormEnrichr library Phenotype AutoRIF Predicted zscore

Set type: genes predicted for the term from their co-expression with genes already linked to it

Genes (200):
ceh-20, F33H2.3, F48F7.6, F53H1.4, lgl-1, dpy-21, C52B9.8, dpff-1, snrp-200, F12F6.1, baz-2, skr-21, C08F1.10, cbp-1, cyk-4, fbxc-40, bet-2, fbxc-51, lsy-12, cnt-2, lido-9, dpy-22, F20C5.6, EEED8.15, icp-1,
elt-1, top-2, nlr-1, src-1, mig-38, F44F1.6, hmp-1, pha-4, cya-1, sys-1, pqn-65, gex-2, pbrm-1, hrpr-1, B0228.6, pcmd-1, cdt-1, lron-11, F54D5.5, inx-2, unc-71, T24B8.3, efn-4, W05H9.4, hil-2,
ubc-3, C06E1.1, igcm-3, rbr-2, ten-1, elof-1, arrd-4, unc-40, sax-3, ing-3, C39B5.2, C06B8.7, hlh-14, die-1, dpy-28, R02D5.1, F33E2.5, egl-27, emb-5, C05D9.7, sdc-1, spdl-1, spc-1, mec-8, zip-7,
ldb-1, ceh-86, let-711, spat-3, let-418, pop-1, C35E7.5, scc-1, ccr-4, mep-1, adr-1, set-16, hmg-1.2, pig-1, mig-13, cls-3, nrd-1, tres-1, set-26, swsn-7, chd-3, igcm-4, cfz-2, ssl-1, hrpa-1,
swsn-4, sup-26, arrd-1, tam-1, let-526, mcm-7, zen-4, asd-1, jmjd-2, mls-2, mcd-1, cdc-14, Y82E9BR.17, prp-8, cht-1, mig-14, citk-1, C07D10.5, chd-7, F31A3.5, Y49A10A.2, pola-1, swsn-1, dpy-26, F53B3.5,
tol-1, lbp-1, cam-1, F46H5.4, cav-1, phf-10, ZK484.3, nono-1, alg-2, hcp-6, cdc-25.2, hlh-2, bath-9, inx-3, chdp-1, R11G1.7, capg-1, ZK1053.4, nrde-3, mtm-3, cec-8, mel-11, mbk-2, wnk-1, pkn-1,
ced-9, attf-2, ztf-6, gei-4, ebax-1, sdn-1, unc-37, hmg-11, cdh-4, unc-84, ced-11, dlg-1, coh-1, pxd-1, eya-1, kal-1, daf-19, ddr-2, K10C3.4, sam-10, T23C6.4, lin-66, ceh-58, gei-8, pqn-41,
csk-1, ani-1, tsp-21, pis-1, ama-1, pqn-59, T26C12.3, gogo-1, scc-3, mnp-1, T09B4.5, rsp-2, cec-5, crb-1, vab-1, htz-1, hil-3, sto-1, gsp-2, dpy-27, his-24, lat-1, cdl-1, mab-20, sur-2
